Transcription factor: ZSCAN30 (zinc finger and SCAN domain containing 30)
Species: Homo sapiens
Database: DoRothEA, low-confidence levels D and E
Confidence scale: A (highest, curated) to E (lowest, predicted from motifs or co-expression)

Confidence E, positive mode of regulation (315):
AAAS AASDH ABCC5 ABHD1 ADAMTS13 AGBL2 AGBL3 ALG10B ALG13 ALS2 ANAPC4 ANGEL1 ANKRD10 AP4B1 APBB3 ARL10 ARMC2 ATM ATP6AP1L ATXN3 AVIL BAZ2B BBS4 BCLAF3 BET1
BIVM C12orf76 C15orf40 C18orf54 C1QTNF6 CAPN3 CAPRIN2 CAPS2 CARD8 CARF CBFA2T2 CCDC14 CCDC154 CCDC191 CCDC30 CDK13 CEP162 CEP290 CEP41 CEP43 CEP97 CFAP44 CFAP70 CFLAR CLHC1
CLK4 COA5 COMMD3 CTPS2 CUBN CYP4V2 CZIB DBF4B DCAF17 DCUN1D4 DDX17 DFFB DHODH DIP2A DMAP1 DMTF1 DMXL2 DNAAF11 DNAAF9 DNASE1 DNMT3A DZANK1 DZIP3 ECHDC2 EFCAB13
ELP1 ENGASE FAM111A FAM156A FAM228B FBXO15 FMNL2 GABPB2 GALT GANC GEMIN8 GOLGA6L9 GOLGA8N GOLGA8R GOLGA8S GOPC GPALPP1 GPRASP1 GSAP HEMK1 HERC4 HMGN1 ICE2 IFT172 IFT80
IFT81 IGIP INPP4A INTS3 INTU IRF4 KATNAL2 KCNMB3 KCTD6 KLHL3 KLKB1 KRABD4 L3MBTL1 LEAP2 LHX4 LIG4 LMLN LRRC37A3 LRTOMT LZTR1 MAP3K12 MITD1 MKNK1 MLH3 MOK
MSS51 MTERF2 MTRF1 MYH7B N4BP2L2 NBPF15 NCBP3 NEK9 NICN1 NISCH NPHP1 NSUN6 NUDT6 NVL OFD1 OGA OGG1 OMA1 OSGEPL1 PAN2 PCMTD2 PCNX4 PHKA2 PHYKPL PIP4K2B
PJVK PMS1 PNISR POGZ POLG2 POLI POLR3G PPWD1 PRIMPOL PRMT2 PRMT7 PROX2 PTCD2 PTGR3 PTPDC1 PWWP2A QRICH2 R3HDM2 RABL2A RABL2B RAD52 RBM39 RBM48 RBM5 RFX3
RNFT1 RNPC3 RPAP2 RSRP1 RWDD3 S100PBP SAMD9L SAXO2 SCAI SEC31B SH3YL1 SLC13A4 SLC27A1 SLC35E2B SLC38A6 SLF2 SMIM8 SP110 SPEF2 SPIN3 SRSF6 STK36 STK38 STX16 SUPT20H
SUPT3H SUPT7L SYCP2 SYNE4 SYNJ2BP TAS2R14 TBCK TDRD6 THEM4 THOC1 TIA1 TMCO6 TMEM260 TPCN1 TRAF1 TRANK1 TRIM52 TRMT10B TRMT13 TTBK2 TTC14 TTC17 TTC21A TUT4 U2SURP
UBAP1L UBE3B UBN2 UPF3A USP40 WBP2NL WDR27 WDR35 WDR59 XAF1 XPNPEP3 YJEFN3 ZBED11 ZBED5 ZBTB1 ZBTB25 ZBTB26 ZBTB37 ZC3H11A ZFP62 ZFP90 ZFYVE16 ZKSCAN1 ZKSCAN7 ZMAT1
ZMYM1 ZNF10 ZNF117 ZNF12 ZNF140 ZNF175 ZNF181 ZNF182 ZNF211 ZNF225 ZNF234 ZNF235 ZNF236 ZNF280D ZNF302 ZNF311 ZNF320 ZNF334 ZNF337 ZNF345 ZNF347 ZNF37A ZNF382 ZNF397 ZNF404
ZNF417 ZNF454 ZNF470 ZNF471 ZNF491 ZNF493 ZNF512 ZNF518A ZNF528 ZNF546 ZNF549 ZNF558 ZNF559 ZNF571 ZNF577 ZNF585A ZNF585B ZNF594 ZNF599 ZNF605 ZNF606 ZNF607 ZNF608 ZNF630 ZNF638
ZNF701 ZNF75D ZNF76 ZNF776 ZNF780A ZNF780B ZNF788P ZNF793 ZNF808 ZNF827 ZNF84 ZNF846 ZNF862 ZSCAN26 ZSCAN9
